Ephrin signaling
Rattus norvegicus, Reactome, Enrichment Map gene sets

Identifier: R-RNO-3928664.1
Note: members projected from human orthologs

Genes (19):
- Arhgef7 (Rho guanine nucleotide exchange factor 7)
- Efnb1 (ephrin B1)
- Efnb2 (ephrin B2)
- Efnb3 (ephrin B3)
- Ephb1 (Eph receptor B1)
- Ephb2 (Eph receptor B2)
- Ephb3 (Eph receptor B3)
- Ephb4 (EPH receptor B4)
- Ephb6 (Eph receptor B6)
- Fyn (FYN proto-oncogene, Src family tyrosine kinase)
- Git1 (GIT ArfGAP 1)
- Myl12a (myosin light chain 12A)
- Nck2 (NCK adaptor protein 2)
- Pak1 (p21 (RAC1) activated kinase 1)
- Pak2 (p21 (RAC1) activated kinase 2)
- Pak3 (p21 (RAC1) activated kinase 3)
- Rac1 (Rac family small GTPase 1)
- Sdcbp (syndecan binding protein)
- Src (SRC proto-oncogene, non-receptor tyrosine kinase)
